TFDP3 (transcription factor Dp family member 3)
Homo sapiens, ChEA3 tissue library, heart

Content: genes co-expressed with the factor in samples of this tissue

Co-expressed genes (300):
AC092570.4, OR10N1P, RPL23AP39, RP11-521F1.1, TSPY7P, RP1-191J18.65, OR6X1, AC025750.7, RPL5P31, TERF1P4, RP11-47G4.1, HNRNPA3P13, RP11-403P14.1, FNTAP1, PDSS1P2, RPS5P7, RP11-63E16.1, RP11-438P9.2, RP11-795H16.2, RPS4XP15, SUMO2P3, SOCS5P5, MTCO1P17, HMGN1P4, SSX2,
RP11-745I13.1, MTATP6P18, RP11-547L9.1, PPIAL4F, MTCO2P25, HNRNPA3P16, PAGE3, KRT126P, MRPS17P9, EXOSC3P2, CYCSP44, HMGB1P38, AC016724.6, HMGB1P9, DDX6P1, AC092170.1, PRR20A, PRR20B, PRR20D, PRR20E, OR51G1, RP11-34P1.4, AC004941.5, GU182343.1, MTCO3P42,
CTC-278L1.1, ARF4P3, RP11-1149M3.2, RP11-356O24.1, RPS3AP41, ATP5MFP3, RP5-836E8.1, EEF1DP8, SPATA31D5P, OR7E109P, SPATA31D4, CYB5AP4, SLC25A51P3, TPM3P8, RP11-367J7.4, RP1-57E3.1, CTB-88F18.2, RP11-331F4.1, RPL35AP, RP11-160C18.5, GYG1P2, DUX4L28, GAPDHP24, EI24P4, FDPSP6,
HMGB1P45, RP1-305B16.3, DDX10P2, CIR1P2, HMGB1P13, LYPLA1P3, RPS6P7, WARS1P1, RP11-215G15.4, TOMM22P5, AC018865.5, ICE2P2, ENTR1P2, RP1-263J7.2, RP1-181J22.1, RP11-45H22.1, DYNLL1P7, RP4-792G4.3, ZNF479, KRT18P58, EIF4EP3, AC006026.9, HMGB1P48, PSMD7P1, RP11-6B19.3,
CCT6P4, DYNLL1P1, RP11-42O15.2, SRP72P1, PRR20C, MOS, MTND5P17, NMD3P2, BTF3P13, RP11-361M4.1, CYCSP51, RP11-507K13.4, PTGES3P3, RPL35AP19, RPS12P18, DNAJA1P5, VPS26AP1, MRPS33P4, RPL3P11, LL0XNC01-37G1.2, SRIP2, HLA-S, PRSS3P3, RP11-779O18.4, KRABD5P1,
C1QBPP1, RP11-481E4.1, CTD-2345M20.2, RP11-10D7.5, RP11-1J4.1, AC002486.2, RPL11P5, AC002486.3, AC127383.1, RP1-172N19.4, CARD17P, EI24P2, CTD-2410N18.1, RP11-552O4.2, RP5-854E16.2, SUMO2P7, EIF4A1P7, LCE2A, CTA-268H5.9, AMD1P2, AC005522.6, RP1-288M22.1, RP11-686D22.6, RPL7P45, RPL17P49,
GMCL2, TDGP1, RP11-93I21.2, RPF2P1, RP11-123J14.4, AC115115.4, RPL31P3, CTD-2008P7.5, RP11-278L15.7, NFYAP1, FABP5P10, SEPHS2P1, NPM1P10, RP11-368M16.5, CTD-2014B16.1, SETP2, OR7E18P, RPS6P21, ARF4P1, FTLP5, ACTR3P2, AC005019.2, PPIAP23, PTGER4P3, RPL30P3,
RP11-288G3.3, RP11-395L14.17, KRT18P43, RPL23AP68, PDCD5P2, FKBP4P1, SPANXA1, SPANXA2, ATP5PBP3, HMGN2P7, MRPL3P1, RP11-104C4.6, DLEC1P1, RP1-63P18.2, HMGB1P26, PATE3, RP11-57C13.5, RP11-347H15.2, ME2P1, EIF1P3, RP11-444J21.2, AC103564.6, RP11-8J23.1, DSTNP4, AC063976.1,
AC009963.5, TMEM225, RPL7L1P8, RPEP6, EIF3KP2, RP11-548N1.1, ZNF736P8Y, USP17L3, TOMM20P3, RP11-678G14.5, OR51A1P, TMF1P1, AC009494.3, RP1-92C4.1, LSM3P5, TMCC1P1, AC140725.7, RPS4XP4, CSTP2, MAGEB5, OR4D10, OR4K15, POTEB2, PRELID3BP2, RP11-14J7.1,
RP3-406C18.1, SERPINE4P, SS18L2P2, SSX8P, TAAR2, VN1R74P, RP11-408E5.4, GXYLT1P2, ST6GALNAC2P1, RP11-12D5.5, RP11-737G21.1, MAPKAPK5P1, RP11-90P16.1, SLC25A5P7, AC013269.5, RP11-642E20.2, RP11-42L13.3, RP1-138A5.2, SLC25A6P1, CTD-2538G9.3, RP5-1012F16.2, COX6CP7, CTB-1144G6.5, LIN28AP2, RP11-496I2.7,
IGLV1-62, RPL32P14, MRPL45P1, GDI2P1, RP5-1106H14.1, DASS-312M4.10, PPP1R11P1, SNX3P1X, MAGEB4, OR5B10P, CH507-254M2.5, CTD-2127O16.2, EZH2P1, IGLV3-13, RP11-533K11.1, TUBB4BP6, CSTP1, AC011225.1, IFNWP5, RP11-815I9.3, SPTLC1P3, TIMM8BP1, IGKV2D-23, RP11-349F21.1, HIGD1AP2,
RP11-348M3.2, RP11-46D6.5, MTND5P40, OR5AC4P, OR6C7P, MED28P2, RP11-457P14.6, DAMA-236L13.19, OR5B3, RBPJP7, MROH4P, CTD-2533G20.1, AP000867.14, LL22NC03-30E12.13, RPL31P54, AC013410.1, RBPJP5, GS1-345D13.1, LL0XNC01-177E8.2, DEFB133, RP11-168J5.2, CTD-2396E7.7, MTND3P17, RP11-335E8.1, RP3-431C21.1
